Lysosomal membrane
Homo sapiens, Harmonizome dataset COMPARTMENTS Curated Protein Localization Evidence Scores 2025

The lipid bilayer surrounding the lysosome and separating its contents from the cell cytoplasm. (Gene Ontology, GO_0005765)

Link: http://amigo.geneontology.org/amigo/term/GO:0005765
Set type: cellular component
Association: protein-cellular component associations by integrating evidence from manual literature curation
Measurement: association by literature curation

Genes (377):
ATRAID, VPS39, IFITM2, M6PR, ANXA6, ANXA2, TBC1D7, FLCN, HLA-DMA, TSC1, AZU1, RHEB, RNF152, TSC2, WDR24, VPS41, CLN3, CLN5, ATP13A2, SAR1B, TMEM9B, SZT2, CTNS, MTOR, TMEM150C,
TFE3, UBXN6, TFEB, TMEM9, KCNK6, FNIP1, DEPDC5, ABCD4, ABCD1, RRAGA, RRAGC, TM4SF5, ITFG2, DEPTOR, HLA-DRA, SEH1L, GPR137B, VAMP8, TMEM63A, SLC39A8, SLC26A11, NKG7, WDR59, GPR155, MITF,
SEC13, NPRL3, FFAR4, SLC15A4, TMEM175, ATXN3, SLC30A2, NEU3, LITAF, NPRL2, MCOLN1, IFITM3, IFITM1, LRRC8E, LRRC8A, WDR81, MYO7A, GPR137C, GRN, SPPL2B, ABCA2, MPEG1, CLCN4, PLEKHM2, ATG16L1,
HLA-DRB5, HLA-DRB1, SLC37A3, TPCN2, LMBRD1, SLC39A14, SPAG9, GPR137, TMEM106B, GPR143, OCA2, MIOS, TMEM192, HLA-DMB, VTI1B, FCMR, TECPR1, TMBIM1, MEAK7, PIP4P2, SLC29A3, SLC31A2, PIP4P1, HLA-F, CDIP1,
HPS6, SLC38A9, ATP10B, SLC38A7, HPSE, P2RX4, TPCN1, SLC2A6, ABCB6, ABCB9, SLC35F6, HGSNAT, MFSD1, MFSD8, SLC66A1, LAMTOR2, SPAAR, SLC49A4, VPS13A, LAMTOR5, NPC1, TMEM165, LAPTM4A, SIDT2, GBA1,
LAMTOR4, LAMTOR3, LAPTM4B, ARL8B, SLC17A5, SLC48A1, MYL11, ATP11B, ATP6V1F, BORCS7, ATP8A1, VPS16, ATP6V1D, C3AR1, SFTPA2, ATP11A, MINAR2, RNF167, BORCS6, KPTN, IRAG2, SCARB2, MARCHF1, CYB561A3, RPTOR,
SCARB1, ACP3, RMC1, BORCS5, RAB14, GAA, CPNE3, ATP11C, SLC46A3, BORCS8, VPS11, ENPEP, PRICKLE1, PGAP6, PRMT1, VPS18, CDC50A, TLR7, TLR3, PI4K2A, NSF, VPS33A, ATP6AP1, AP2M1, RRAGB,
BST2, GNAI1, GNAI3, OCLN, AP1G1, TLR8, LAMTOR1, ARL8A, AP3B1, CP, SLC11A2, EGF, MYO6, TOM1, CFTR, RNF183, NDUFC2, ATP6V1G1, TLR9, STARD3, RAB37, RAB44, NCSTN, ATP6V1B2, DNAJC5,
CEACAM6, PIGR, CEACAM8, ATP6V0E2, ATP6V0E1, LAPTM5, DPP4, RNF13, ENPP1, ATP6V1H, FPR1, AHNAK, ATP6AP2, RAB3D, AP1B1, TM6SF1, SLC7A14, HSPA8, SNAPIN, VASN, CPNE1, CLTC, ABCC10, SLC2A8, CLTA,
ATP6V1A, CSF3R, AP2A2, AP2A1, TMEM179B, PRKCSH, VNN1, AP3M1, DNAJC13, WDR41, ITM2C, KXD1, TCIRG1, MFSD12, SLC11A1, CKAP4, SLC12A4, GNA11, RAP1B, LDLR, ABHD6, TRIM23, VAPA, MGST1, B4GALT1,
CMTM6, PLA2G4E, STK11IP, ECE1, CHMP2A, CHMP2B, SPG11, ATP6V0A2, ATP6V0A1, ATP6V0A4, ATP6V1E1, IRGM, CHMP1A, WDR11, GLIPR1, DAGLB, PCSK9, PPT1, ANKFY1, CHMP4C, CHMP4B, SLC17A9, LNPEP, LPCAT1, CHMP5,
CHMP7, MAGT1, SLC36A1, STOM, EEF1A1, EEF1A2, RAB5C, DAB2, AP2B1, COL6A1, GDAP2, CHMP6, LRP2, AP5B1, LYN, CTSD, OSTM1, UBA52, AP1S1, STARD3NL, BLOC1S1, CHMP1B, AP1M1, STX7, NAPG,
C1D, SLC44A2, GNAQ, ZFYVE26, CLCN5, CLCN6, CLCN7, CLCN3, GPLD1, SPHK2, SPPL2A, SYNGR1, DDOST, SURF4, CD63, AP1M2, SLC15A3, AP3D1, RNF103-CHMP3, NFAM1, SNAP29, VAMP7, SLCO4C1, AP2S1, RDH14,
TMEM79, CD74, RAB2A, SPNS1, VLDLR, ABCA5, GNB2, GNB1, GNB4, VPS35, ATP6V1C1, ATP6V1C2, ARRB1, ATP6V0D1, ATP6V0D2, SAR1A, TRPM2, LAMP1, AP1S3, ATP6V0C, ATP6V0B, AP1S2, ABCA13, RAB7A, MANBA,
BLOC1S2, SESN2, PSEN1, FLOT1, PRCP, RNASEK, GOPC, ANPEP, MCOLN3, CYBRD1, LAMP3, LAMP5, SPPL2C, HLA-DPA1, HLA-DQB2, LAMP2, B2M, CYB561, HLA-DRB3, HPS4, HLA-DOA, HLA-DOB, CD68, HLA-DQA2, PLEKHF1,
HLA-DQA1, LITAFD
